Organism: Rattus norvegicus
Source: miEAA, miRWalk GO mature

microRNAs (3):
- rno-miR-15a-5p
- rno-miR-16-5p
- rno-miR-322-5p

microRNA set: GO0030178 negative regulation of wnt receptor signaling pathway
